GO term: regulation of actin cytoskeleton organization
Species: Candida parapsilosis CDC317
Database: Gene Ontology annotations
Description: Any process that modulates the frequency, rate or extent of the formation, arrangement of constituent parts, or disassembly of cytoskeletal structures comprising actin filaments and their associated proteins.
Identifier: GO:0032956
Synonyms: regulation of actin cytoskeleton organisation
Parent terms: is a regulation of actin filament-based process; is a regulation of cytoskeleton organization
Regulates: regulates actin cytoskeleton organization
Child terms with annotated genes: regulation of actin filament length (3); regulation of actomyosin structure organization (1); regulation of actin filament organization (3)
Aspect: biological process
Evidence codes: IEA electronic annotation

Genes annotated directly: acts upstream of or within, IEA (4):
- CPAR2_500800 (uncharacterized protein)
- DBF2 (serine/threonine-protein kinase)
- LRG1 (Lrg1p)
- RHO1 (Rho family GTPase)

Further genes annotated to more specific terms (3):
ARC15 ARC18 CPAR2_104330
